Set: increased susceptibility to age related obesity
Species: Mus musculus (genes given as human orthologs)
Database: Harmonizome dataset MPO Gene-Phenotype Associations
Description: increased probability of excessive weight gain that is progressive with age (Mammalian Phenotype Ontology, MP_0003212)
Link: http://www.informatics.jax.org/searches/Phat.cgi?id=MP:0003212
Set type: phenotype
Association: gene-phenotype associations from phenotyping studies of knockout mice
Measurement: association by various assays depending on phenotype

Genes (22):
NPBWR1, CSPG4, GHRHR, BDNF, SQSTM1, HCRT, NPY6RP, NTRK2, BBS4, IL18, SST, MECP2, HTR2C, NHLH2, IL1R1, TUB, UBB, WRN, PROX1, PYY, LEPR, ZEB1
